Organism: Homo sapiens
Source: singleCellBase
Tissue: Gut

Markers, PMID 32060101 (4):
- MUC6 (mucin 6, oligomeric mucus/gel-forming (gene/pseudogene))
- MUC5AC (mucin 5AC, oligomeric mucus/gel-forming)
- TFF2 (trefoil factor 2)
- TFF1 (trefoil factor 1)

Cell type: Gastric mucosa, Gut
Papers: Single-Cell Genomic Characterization Reveals the Cellular Reprogramming of the Gastric Tumor Microenvironment
